microRNA set: CHAT
Species: Homo sapiens
Database: miEAA, TransmiR Transcription factors precursor

microRNAs (7):
- hsa-mir-3202-1
- hsa-mir-4477a
- hsa-mir-6732
- hsa-mir-6770-1
- hsa-mir-6770-2
- hsa-mir-6810
- hsa-mir-8089
